Organism: Mus musculus
Source: miEAA, GO Annotations indirect mature

microRNAs (84):
mmu-miR-380-5p, mmu-miR-758-3p, mmu-miR-466d-3p, mmu-miR-5098, mmu-miR-448-3p, mmu-miR-149-5p, mmu-miR-335-3p, mmu-miR-1195, mmu-miR-410-3p, mmu-miR-669m-3p, mmu-miR-5119, mmu-miR-340-5p, mmu-miR-374b-5p, mmu-miR-10b-5p, mmu-miR-466k, mmu-miR-466n-3p, mmu-miR-3473c, mmu-miR-23b-3p, mmu-miR-145a-5p, mmu-miR-362-5p, mmu-miR-590-3p, mmu-miR-3064-5p, mmu-miR-15a-5p, mmu-miR-1896, mmu-miR-1969,
mmu-miR-466d-5p, mmu-miR-324-3p, mmu-miR-1197-3p, mmu-miR-669j, mmu-miR-369-3p, mmu-miR-329-3p, mmu-miR-669f-3p, mmu-miR-17-5p, mmu-miR-1929-5p, mmu-miR-10a-5p, mmu-miR-132-3p, mmu-miR-466i-5p, mmu-miR-466m-3p, mmu-miR-23a-3p, mmu-miR-466a-3p, mmu-miR-143-3p, mmu-miR-7b-5p, mmu-miR-201-5p, mmu-miR-674-5p, mmu-miR-466e-3p, mmu-miR-362-3p, mmu-miR-467g, mmu-miR-342-5p, mmu-miR-339-5p, mmu-miR-344d-3p,
mmu-miR-376c-3p, mmu-miR-342-3p, mmu-miR-181a-5p, mmu-miR-694, mmu-miR-669i, mmu-miR-669n, mmu-miR-3085-3p, mmu-miR-5104, mmu-miR-344e-3p, mmu-miR-9-5p, mmu-miR-717, mmu-miR-3470b, mmu-miR-212-3p, mmu-miR-466o-3p, mmu-miR-3473d, mmu-miR-34b-5p, mmu-miR-218-5p, mmu-miR-466i-3p, mmu-miR-466f-3p, mmu-miR-684, mmu-miR-3089-5p, mmu-miR-216b-5p, mmu-miR-136-5p, mmu-miR-3097-3p, mmu-miR-297b-3p,
mmu-miR-1958, mmu-miR-129-5p, mmu-miR-3066-5p, mmu-miR-3087-3p, mmu-miR-467f, mmu-miR-466l-5p, mmu-miR-205-5p, mmu-miR-377-3p, mmu-miR-712-5p

microRNA set: protein quality control for misfolded or incompletely synthesized proteins (GO:0006515)
